Warburg micro syndrome
Homo sapiens, Rat Genome Database disease ontology annotations

A syndrome characterized by severe intellectual disability, microcephaly, congenital cataract, microcornea, microphthalmia, agenesis or hypoplasia of the corpus callosum and hypogenitalism.

Identifier: DOID:0060237
Synonyms: micro syndrome; polyneuropathy, ocular abnormalities and neuronal vacuolation; WARBM; Warburg Sjo Fledelius syndrome
Parent terms: is a autosomal recessive disease; is a intellectual disability; is a microcephaly; is a hypogonadism; is a syndrome; is a optic atrophy; is a cataract; is a Multiple Abnormalities
Child terms with annotated genes: Warburg micro syndrome 1 (1); Warburg micro syndrome 2 (1); Warburg micro syndrome 3 (1); Warburg micro syndrome 4 (1)
Evidence codes: EXP inferred from experiment; IAGP association of genotype and phenotype

Genes annotated directly (4):
- RAB3GAP2 (RAB3 GTPase activating non-catalytic protein subunit 2): EXP from CTD
- TBC1D20 (TBC1 domain family member 20): EXP from CTD
- RAB18 (RAB18, member RAS oncogene family): EXP from CTD
- RAB3GAP1 (RAB3 GTPase activating protein catalytic subunit 1): EXP from CTD; IAGP from ClinVar PMID:35196747
